THAP9 (THAP domain containing 9)
Homo sapiens, ChEA3 tissue library, endocrine glands

Content: genes co-expressed with the factor in samples of this tissue

Co-expressed genes (300):
BCORP1, ADAM3A, CDYL, GCSHP5, RP11-510I6.2, RPL12P26, RP11-603K19.1, NR2E1, CLSPN, EIF4BP2, AC005077.7, RP11-465I4.3, HCN1, RPL12P7, ATP8B5P, NPHS2, C1orf146, PLPPR4, AC005740.3, PRR7, WFDC8, PLAC9, DDX50P1, MALRD1, FAR2P3,
RPL31P50, NCF4, GCSH, RPP21, KHDC1, FAM27E3, NPM3, PLPPR2, ING2, TRIM39, FANCC, GSG1, GS1-184P14.2, CD27, NOL9, ZNF260, CFAP206, TECRP1, CCL15, NALCN, RPL7P9, NAGK, ISLR2, FAM86DP, PARP11,
EIF3EP2, CIART, MICB, GALNTL5, UGT1A1, RNF121, AJUBA, CATSPERB, PDSS2, RP11-646D13.1, SAA2, FAM227B, C12orf43, TMEM119, SLC9A4, SLIRP-OT1, CIBAR1P2, SLC8B1, PARPBP, UBE3D, TENT4B, HEATR5B, BST1, SLC68A1, SFXN1,
PCDHGA5, IGFLR1, STRN, ZNF8, ACSM2B, CEP112, ZC3H12D, PFAS, RPL10P3, BRD4, TTC34, LZTS2, MS4A7, INPP5E, PPP1R27, CDH7, ARFRP1, MNS1, ACOXL, ALOX12P2, DFFA, FBXW12, NR1I3, KIAA1210, GPATCH11,
SPTLC1, RP11-169L17.3, RPL34P31, MTBP, FARSB, SPATA32, AC013262.1, GTF2H2, RPL12P1, KLF8, DNAH17, SRARP, NUDT7, LRCH3, PAEP, RP11-805L22.2, PLA2G4E, ZNF157, RP11-153I24.5, RP11-77I22.4, SRD5A3, ISG20, ZNF880, DRC9, TJP1,
RGMA, WDR59, NUDT21, TNNT2, TTLL9, KLHDC8B, ZNF253, KCNAB3, SPECC1L-ADORA2A, CYP2B6, ANKS3, AACS, QPCTL, RPH3A, AC009237.8, ITGAD, NIPAL1, NBEAP1, MKNK1, STOML1, NTAN1, CYSLTR1, RP4-569D19.5, MIDEAS, AC007679.1,
DDX10, SLC36A3, BRIP1, HSD17B7, EIF2AK2, ALKBH6, RBM48, HAX1, LIN28B, KCNE3, RP11-621K7.1, LHX9, MECR, P2RX5-TAX1BP3, TTLL7, TRMT2B, HACD1, TMEM161B, SLC44A5, AARS2, APBA2, TECR, POLR1D, GPR82, IQANK1,
MED22, AC136289.1, AGMO, C20orf144, ZNF576, SKINT1L, RGS17, ZNF212, ZNF540, RP11-331G2.6, CTSO, WNT2B, CORO2A, IRAK1BP1, CHRNA5, RNASEK-C17orf49, CSF3R, PIGBOS1, FFAR2, GNG7, HERC2P5, RHOXF2, CMBL, HERC2P8, CDKL5,
ZNF587, PLEKHS1, RPL34P27, SLC35F1, NAPG, DTD2, HACE1, NUP43, SHISA9, KLHL6, PPIAP11, ADAM22, ZSCAN25, DDIAS, FBXL12, TRIM72, SPPL3, DGKB, VWA5B1, LYPD3, ZNF66, LRRIQ1, TANGO2, IPO5P1, SERAC1,
ACBD6, WDPCP, MED15P9, WDR81, PACS2, SCIMP, INSYN1, SLC16A12, CREG2, LRAT, RNF220, CTD-2311M21.2, RPL7P23, CWF19L1, TPP2, DSTNP2, ARLN, CEP152, RNASEK, CFAP299, PUS7L, ZBTB37, ZNF268, NDUFA10, LNX2,
FCN1, MTMR10, CLVS1, ATP1B2, ARHGAP11B, RPL23AP53, LETM2, FOXP2, LRFN3, TYW2, ZNF674, ATP1A4, IGF2BP3, RP11-51O6.1, RP11-288E14.2, ZNF776, PIGA, FRY, AKAP10, SRGAP3, C5AR1, EXPH5, HELB, RPP14, SHANK2,
SPN, CYP4F8, RERG, PAPOLG, BCAS1, GPR137C, CENPBD2P, ZNF28, CNTLN, ZNF724, MINAR2, MARCKSL1P2, RCL1, ZNF793, AFG3L1P, SLC25A32, SRSF8, XKR4, WHAMM, ZNF500, ZNF718, PCLAF, PDZD7, RP11-777J24.1, PURA
